# negative regulation of dendritic cell apoptotic process

Organism: Rattus norvegicus
Source: Gene Ontology annotations
Aspect: biological process
Evidence codes: IEA electronic annotation; ISO sequence orthology; ISS sequence or structural similarity

Any process that stops, prevents or reduces the frequency, rate or extent of dendritic cell apoptotic process.

Genes annotated directly (1):
- Gas6 (growth arrest specific 6): involved in, ISS; IEA; ISO

Genes annotated directly: involved in, ISO (4):
Ccl19, Axl, Cxcl12, Ccl21

Identifier: GO:2000669
Parent terms: is a negative regulation of leukocyte apoptotic process; is a regulation of dendritic cell apoptotic process
Regulates: negatively regulates dendritic cell apoptotic process
